Organism: Homo sapiens
Source: ChEA3 tissue library, prostate
Content: genes co-expressed with the factor in samples of this tissue

Co-expressed genes (300):
AC013429.5, MTND4LP1, AC013470.8, KB-1562D12.2, RP1-290F12.3, CARD16, CLEC14A, ERVFRD-1, CETP, RP11-10D7.5, TRAV8-5, RP11-61K20.1, OR1L8, FTLP15, WI2-2334D6.1, BDH2P1, RAB11AP1, OR4C46, RP1-101K10.4, ICAM2, TCN2, DNAJB5P1, ZNF705B, AKR1B1P7, CTD-2302E22.1,
RPL7AP64, RPS26P11, RPL15P21, GAPDHP76, FTLP5, RBMX2P5, RP11-793I11.1, ATP5PBP6, SLC25A6P4, TM6SF1, FABP5P10, RP11-307L3.2, HMGB1P29, GUSBP8, RP3-399J4.2, AP000281.1, RPS7P13, RP11-259P15.4, UBBP5, CTD-2515H24.1, RPL17P2, AC004692.5, RP11-438P9.2, RPL12P39, RPLP0P7,
MMRN1, RPL9P2, CTD-2046J7.1, RP11-3K16.1, RPL7P56, RP11-193E15.4, RP11-454P7.1, RP11-316E14.2, RPL12P34, MYL12AP1, HBG1, RPL11P5, TPT1P2, UBA52P3, SPATA3, ARF4P1, RP11-123J14.1, SLC25A6P2, ARPC3P5, RPL35P9, RP11-3D23.1, RPL7P49, EIF1P3, RPL27AP8, PGDP1,
RP11-606P2.1, AC012065.5, AMD1P2, RP11-157F20.1, MTCO3P2, GJA1P1, AC068522.4, ANGPT2, RP11-218F4.2, ERP29P1, RP11-248J23.5, RP11-114F3.2, HNRNPA3P7, RP11-439I14.1, RPS26P54, IFITM9P, CTD-2587H24.1, GAPDHP66, RPL23AP41, RPS27AP1, RP1-127B20.4, RP1-181J22.1, RP11-173E2.1, UBE2D3P1, RP11-166B14.1,
HSPA8P20, ECSCR, RPL21P103, IGSF23, RPL5P28, EFEMP1, HNRNPA1P24, RP1-27C22.1, RP13-258O15.1, RP11-1099M24.8, PSG9, CTB-47B8.1, RPL34P27, CDH5, HMGB1P26, RP11-336N8.3, YWHAZP2, RPL34P18, FDPSP5, HTR1B, RPL31P63, ZNF705D, SLC25A5P2, RP11-696L21.2, RP11-255I10.1,
LSM3P2, RP11-73B8.1, RPL3P11, TUBBP9, RP11-864G5.1, HMGB3P5, AC002069.5, RP11-1018J11.1, RPL35AP21, RP11-335F8.2, BTF3P13, RP11-84H6.1, CTD-2228K2.2, AC002310.17, ATP5MC2P4, FTLP2, RP11-467I20.3, RPLP1P13, HMGB1P13, MMP1, RP11-713C19.2, CCL15-CCL14, RPL21P67, RPL3P10, GAPDHP31,
HNRNPA1P71, AC097711.1, RPL7P12, PECAM1, ELOCP2, RP11-407P2.1, GAPDHP14, TOMM20P4, RP4-792G4.3, RPL21P65, ZNF705G, PSMC1P9, RP11-30K9.1, RPL5P25, SH3BGRL2, MTND4P32, PRR29, PHACTR2, RP11-715J22.1, EIF3LP1, RP11-346C16.4, RP11-686D22.7, ADGRF5P2, RP11-941H19.2, RP11-449L13.2,
RPL10AP5, NDUFB4P12, EIF4A1P9, HNRNPA1P23, RPL23AP75, RPL31P35, AC098824.6, RPL21P132, EIF4A2P4, DIPK2B, LRRC17, RPSAP7, RP1-228H13.1, RP1-249H1.3, AP000797.1, RPL21P127, RPL5P6, MYCT1, RP11-325E14.2, FAM9C, GS1-21A4.2, NPM1P32, RPL36AP40, RP11-324H7.1, GPATCH11P1,
AP000357.4, ST13P19, RPL15P2, PPIAP15, RPL36AP21, RPL3P5, RP11-123M21.2, LA16C-360H6.2, RPL21P18, RPL13AP23, RPL21P111, GS1-44D20.1, H3C9P, ACVRL1, RPS15AP38, RPL17P43, PHOX2A, GAPDHP28, SETP4, RPL17P26, RPS4XP20, PROS2P, RPL12P8, RPL21P11, RPL12P41,
LIFR, LDB2, DNAJA1P2, RPL7P38, RP11-435F17.1, HMGB1P4, RPL21P10, AC111155.1, RP11-410L14.1, EIF3LP2, RPL7P24, BTF3P10, RP11-680H20.1, RNASE1, RPS15AP24, AKT3, RPL7P59, ANXA2P2, RPL35P4, CLEC1A, HSD17B2, RP11-209A2.1, RPL7P13, RPL12P35, EEF1B2P1,
RPL10P3, RFX3, HNRNPA1P56, TCF4, RPL21P39, RPL35P1, TMEM71, OR11H3P, AC008694.2, RPL21P2, RPL5P32, RP11-761B3.1, RGS4, PTGES3P3, SP100, AC079834.1, RP11-62E14.2, ARHGAP24, RP11-179A10.2, TEK, RP11-9D8.1, ARGFX, BCLAF1P2, NPM1P19, RP5-1009N12.1,
RP11-129B9.1, RPL17P33, HPGD, RP1-292B18.1, AC073072.7, RPS3AP49, NOP56P1, AC069063.2, RP11-745A24.2, PDLIM5, RPL7P33, STAP1, CCDC197, RPL21P4, RPL14P3, AC010677.5, NPM1P31, RPL5P22, DNAJC15, GPR22, AC011933.2, ATP5F1AP3, RP3-375P9.2, RHOXF2B, RPL7P44

Transcription factor: RHOXF2 (Rhox homeobox family member 2)
